Organism: Homo sapiens
Source: Human Phenotype Ontology gene annotations

Genes with this phenotype in their diseases (1):
- CDH11 (cadherin 11): Branchioskeletogenital syndrome (ORPHA:1299, very frequent)

Phenotype: Rootless teeth
Identifier: HP:0011072
Synonyms: Absence of tooth root; Agenesis of tooth root; Aplasia of tooth root; Missing tooth root; Teeth without roots
Parent terms: is a Abnormal dental root morphology
